# PAK3 (p21 (RAC1) activated kinase 3)

Organism: Homo sapiens
Source: KEA3, ARCHS4.coexp library
Content: genes co-expressed with the kinase across public RNA-seq samples

Co-expressed genes (300):
CHL1, CTNNA2, STMN4, ATL1, BSN, MYEF2, SYP, SCN3A, MARK1, ELAVL2, KIAA1549L, ATP6V1A, BEX1, NAP1L3, MYO5A, KIF3A, ARFGEF3, FRMPD4, PSD3, MAGEE1, ANK3, NDRG4, STXBP1, SLC4A8, FAT3,
TCEAL5, APBB1, GNG3, INA, FUT9, RAB3C, CAMK2N1, DPP10, STOX2, SNAP25, GAP43, SVOP, RIMS3, SCG5, CELF4, SLC7A14, SCN8A, CADM2, HS6ST3, SGIP1, ICA1L, SCG3, NEXMIF, ARHGEF9, SLC30A8,
CLIP3, PNMA8A, NTRK3, RUFY3, TSPAN7, NRCAM, SYT16, RBFOX2, PNMA2, SEZ6L2, FXYD6, FNBP1L, GRIA4, LSAMP, CACNA1E, SH3GL2, GSTA4, GNAL, UCHL1, REEP1, DCX, CLCN4, NDFIP1, TULP4, SRCIN1,
APBA1, DIRAS2, KCNB1, SULT4A1, MAP6, PJA2, MAGI2, DOCK3, TTC3, TCEAL7, DPYSL5, KIDINS220, GNG2, AMPH, AKAP6, ADCY1, CADPS, TTC9B, CLASP2, ACTL6B, CALM1, SLITRK4, CCDC88A, NBEA, RALYL,
PAK5, LONRF2, SHC3, KIF21A, RIMS1, AHI1, NOVA1, ZNF483, KCNA2, NSG1, SOBP, DZIP3, UNC13A, PREPL, BEX5, GRIN2B, BASP1, PTPRN, ROBO2, WDR17, CPE, MTMR7, ELAVL3, ADGRL3, RGS7,
PCLO, GNAO1, ERC2, BEX2, TUBB2B, SLC2A13, PGAP1, SERINC1, CNKSR2, RUNDC3A, ELAVL4, CCDC184, MAP1A, TAGLN3, FZD3, BEX4, HECW1, SNAP91, KIF5A, XPR1, RIMS2, TMOD2, PPP1R9A, FAXC, SYT13,
OPCML, ASXL3, GRM5, ENO2, PTPRD, CTNND2, TUB, PGBD5, NCAM1, NALF1, GABBR2, JAKMIP2, DNAJC12, CSRNP3, PGM2L1, RAB3B, AKT3, SYT11, APLP1, BSCL2, STXBP5L, PTPRT, MAP1B, GCG, APC,
NALCN, MARCHF6, ANK2, NRXN3, ATP8A2, TUBB2A, LRRC49, RTN4, KIAA0408, RAPGEF4, CXXC4, GABRG2, CACNB4, SYT4, SEPTIN3, ABI2, GNG4, SCAMP5, CRMP1, NOL4, DPYSL2, TERF2IP, LHFPL4, CAMKV, CNTN1,
MLLT11, RAB3A, CELF5, SYT5, MAP2, NUDT3, TCAF1, DPP6, CELF3, TUBA1A, PLCB1, SLC4A10, STMN2, KIFAP3, KIF1B, TMEM35A, MAPK10, GPRASP1, KIF1A, RTN1, TMEM178B, CEP126, NMNAT2, ATCAY, KIF5C,
HPCAL4, BTBD8, KCNJ6, DAAM1, CNTN4, GPM6A, ZC2HC1A, CDK5R1, SLITRK1, SV2B, DNAJC6, NAP1L5, CLVS2, GRIN2A, PTPRN2, CDK5R2, JPH4, RUNX1T1, NAP1L2, ATRNL1, ATP6V0A1, PCSK2, ANKS1B, CREG2, DOK6,
GDAP1, NRXN1, SV2A, OLFM1, CAMTA1, ST8SIA2, FBLL1, DCLK1, NAPB, UBE2QL1, ATP9A, PCDH17, UNC79, PPP2R2B, SCN3B, TCEAL2, XKR4, IDS, CHGB, MSANTD3-TMEFF1, NREP, UNC80, RBFOX1, GABRB3, SEZ6L,
DLG2, TMEM196, PPFIA2, ARNT2, DYNC1I1, FRRS1L, PPM1L, TRIM2, MYT1L, NFASC, KIF3C, RCAN2, GAD2, EFR3B, RAB9B, ADGRB3, RAB6B, TTLL7, ST8SIA3, SCG2, MAPT, NSG2, ADD2, KALRN, SCN2A
